Organism: Caenorhabditis elegans
Source: Gene Ontology annotations
Aspect: cellular component
Evidence codes: IDA direct assay; IEA electronic annotation; NAS non-traceable author statement

Genes annotated directly (6):
- hrde-1 (Argonaute protein hrde-1): part of, IDA PMID:22810588
- nrde-3: part of, IDA PMID:23993094
- rde-10 (RNA interference defective protein 10): part of, NAS PMID:22508728
- rde-11 (RNA interference defective protein 11): part of, NAS PMID:22508728
- rde-12 (DEAD-box ATP-dependent RNA helicase rde-12): part of, IDA PMID:24684931
- tsn-1 (Staphylococcal nuclease domain-containing protein 1): part of, IEA

Further genes annotated to more specific terms (31):
- alg-1 (Protein argonaute-1)
- alg-2 (Protein argonaute-1)
- alg-3 (Argonaute (plant)-Like Gene)
- alg-4 (Putative protein tag-76)
- alg-5 (Protein argonaute-2)
- csr-1 (Piwi domain-containing protein)
- ergo-1 (Piwi domain-containing protein;Piwi-like protein ergo-1)
- mir-242 (ncRNA)
- mir-251 (ncRNA)
- mir-255 (ncRNA)
- mir-359 (ncRNA)
- mir-46 (ncRNA)
- mir-53 (ncRNA)
- mir-60 (ncRNA)
- mir-62 (ncRNA)
- mir-77 (ncRNA)
- mir-788 (ncRNA)
- mir-79 (ncRNA)
- mir-86 (ncRNA)
- ppw-1 (Piwi domain-containing protein)
- ppw-2 (Piwi domain-containing protein)
- rde-1 (Piwi domain-containing protein)
- rde-4 (DRBM domain-containing protein)
- sago-1 (Piwi-like protein)
- sago-2 (Piwi domain-containing protein)
- T09B4.14 (ncRNA)
- vig-1 (Hyaluronan/mRNA-binding protein domain-containing protein)
- wago-1 (Argonaute protein wago-1)
- wago-10 (PAZ domain-containing protein)
- wago-4 (Argonaute protein wago-4)
- wago-5 (Piwi-like protein)

GO term: RNAi effector complex
Any protein complex that mediates the effects of small interfering RNAs on gene expression. Most known examples contain one or more members of the Argonaute family of proteins.
Identifier: GO:0031332
Parent terms: is a ribonucleoprotein complex
Child terms with annotated genes: RISC complex (34)
